Organism: Mus musculus
Source: Gene Ontology annotations
Aspect: molecular function
Evidence codes: IBA biological aspect of ancestor; IEA electronic annotation; ISO sequence orthology; ISS sequence or structural similarity

Genes annotated directly (2):
- Dhdds (dehydrodolichyl diphosphate synthase): contributes to, ISS; IBA; ISO | enables, IEA; ISS; ISO
- Nus1 (NUS1 dehydrodolichyl diphosphate synthase subunit): contributes to, IBA | enables, IEA; ISS; ISO

GO term: ditrans,polycis-polyprenyl diphosphate synthase [(2E,6E)-farnesyl diphosphate specific] activity
Catalysis of the reaction: (2E,6E)-farnesyl diphosphate + n isopentenyl diphosphate = a di-trans,poly-cis-polyprenyl diphosphate + n diphosphate.
Identifier: GO:0045547
Synonyms: dehydrodolichyl diphosphate synthase activity
Parent terms: is a prenyl diphosphate synthase activity
